microRNA set: EFR3B
Species: Homo sapiens
Database: miEAA, NPInter mature

microRNAs (2):
hsa-miR-373-3p, hsa-miR-616-3p
